microRNA set: GO0006909 phagocytosis
Species: Homo sapiens
Database: miEAA, miRWalk GO mature

microRNAs (45):
hsa-let-7b-5p, hsa-miR-1-3p, hsa-miR-101-3p, hsa-miR-122-5p, hsa-miR-1226-3p, hsa-miR-124-3p, hsa-miR-125a-5p, hsa-miR-126-3p, hsa-miR-128-3p, hsa-miR-1301-3p, hsa-miR-132-3p, hsa-miR-141-3p, hsa-miR-155-5p, hsa-miR-16-5p, hsa-miR-17-5p, hsa-miR-181c-5p, hsa-miR-193b-3p, hsa-miR-199b-5p, hsa-miR-200a-3p, hsa-miR-200b-3p, hsa-miR-200c-3p, hsa-miR-221-3p, hsa-miR-222-3p, hsa-miR-23a-3p, hsa-miR-23b-3p,
hsa-miR-24-3p, hsa-miR-25-3p, hsa-miR-26b-5p, hsa-miR-29c-3p, hsa-miR-30a-5p, hsa-miR-32-5p, hsa-miR-320a-3p, hsa-miR-324-3p, hsa-miR-335-5p, hsa-miR-34a-5p, hsa-miR-375-3p, hsa-miR-421, hsa-miR-429, hsa-miR-484, hsa-miR-615-3p, hsa-miR-7-5p, hsa-miR-744-5p, hsa-miR-769-3p, hsa-miR-92a-3p, hsa-miR-940
